Organism: Caenorhabditis elegans
Source: Gene Ontology annotations
Aspect: biological process
Evidence codes: IBA biological aspect of ancestor

Genes annotated directly (2):
- F10C2.5 (alpha-1,2-Mannosidase): involved in, IBA
- ZC506.1 (alpha-1,2-Mannosidase): involved in, IBA

GO term: ubiquitin-dependent glycoprotein ERAD pathway
An ERAD pathway whereby endoplasmic reticulum (ER)-resident glycoproteins are targeted for degradation. Includes differential processing of the glycoprotein sugar chains, retrotranslocation to the cytosol and degradation by the ubiquitin-proteasome pathway. A glycoprotein is a compound in which a carbohydrate component is covalently bound to a protein component.
Identifier: GO:0097466
Synonyms: ER-associated glycoprotein degradation; glycoprotein ERAD; gpERAD
Parent terms: is a glycoprotein catabolic process; is a ERAD pathway; is a response to glycoprotein
